long-chain fatty-acyl-coa biosynthetic process
Homo sapiens, Harmonizome dataset GO Biological Process Annotations 2015

The chemical reactions and pathways resulting in the formation of a long-chain fatty-acyl-CoA any derivative of coenzyme A in which the sulfhydryl group is in a thioester linkage with a long-chain fatty-acyl group. Long-chain fatty-acyl-CoAs have chain lengths of C13 or more. (Gene Ontology, GO_0035338)

Link: http://amigo.geneontology.org/amigo/term/GO:0035338
Set type: biological process

Genes (17):
- ACSL6 (acyl-CoA synthetase long chain family member 6)
- ELOVL1 (ELOVL fatty acid elongase 1)
- HSD17B12 (hydroxysteroid 17-beta dehydrogenase 12)
- ACSL4 (acyl-CoA synthetase long chain family member 4)
- ACSL5 (acyl-CoA synthetase long chain family member 5)
- ELOVL6 (ELOVL fatty acid elongase 6)
- ELOVL4 (ELOVL fatty acid elongase 4)
- ACLY (ATP citrate lyase)
- ACACA (acetyl-CoA carboxylase alpha)
- SLC25A1 (solute carrier family 25 member 1)
- ELOVL5 (ELOVL fatty acid elongase 5)
- ELOVL3 (ELOVL fatty acid elongase 3)
- TECR (trans-2,3-enoyl-CoA reductase)
- FASN (fatty acid synthase)
- ELOVL7 (ELOVL fatty acid elongase 7)
- ELOVL2 (ELOVL fatty acid elongase 2)
- ACSL1 (acyl-CoA synthetase long chain family member 1)
